Phenotype: muscle attachment site
Species: Drosophila melanogaster
Database: FlyBase phenotype annotations (phenotypic class, or the anatomical structure affected)
Description: Any endocuticular specialization (FBbt:00100290) that attached to some somatic muscle (FBbt:00058111).
Identifier: FBbt:00005089
Parent terms: is a endocuticular specialization; part of muscle system

Genes whose perturbation gives this phenotype (23):
- CAP (CAP): CAP<49e> (larval stage) PMID:23293294; CAP<42b> (larval stage) PMID:23293294
- Ced-12 (Ced-12): Ced-12<19F3> (embryonic stage) PMID:24046451
- Col4a1 (Collagen type IV alpha 1): Col4a1<del.hs> (embryonic stage) PMID:8887326
- Dg (Dystroglycan): Dg<248> (second instar larval stage) PMID:17881734; Dg<323> (second instar larval stage) PMID:17881734
- dpy (dumpy): dpy<unspecified> PMID:10837220
- Hem (HEM-protein): Hem<G1-37> PMID:15342475
- hh (hedgehog): hh<Mir> PMID:9367426
- if (inflated): if<B4> PMID:9527881; if<B2> (embryonic stage) PMID:17482800; if<C2B> PMID:17618618
- LanA (Laminin A): LanA<9-32> PMID:9527881
- Mef2 (Myocyte enhancer factor 2): Mef2<22-21> PMID:11034900
- mew (multiple edematous wings): mew<M6> (embryonic stage) PMID:17482800
- Mhc (Myosin heavy chain): Mhc<S1> PMID:15051736
- mys (myospheroid): mys<11> PMID:9527881
- rhea (rhea): rhea<2> (rescuable maternal effect) PMID:12408808; rhea<A109> PMID:25754646; rhea<C110> PMID:25754646; 6 more
- rt (rotated abdomen): rt<2> (third instar larval stage) PMID:17881734
- shot (short stop): shot<SF20> (embryonic stage) PMID:9832556; shot<el3> (embryonic stage) PMID:9832556; shot<HG25> (embryonic stage) PMID:9832556; 3 more
- sli (slit): sli<2> (ectopic) PMID:20685961
- slow (slowdown): slow<1> PMID:20110313
- sr (stripe): sr<155> PMID:8612588
- tw (twisted): tw<1> (third instar larval stage) PMID:17881734
- Vinc (Vinculin): Vinc<1> PMID:23293294
- vn (vein): vn<L6> PMID:9334331
- WASp (WASp): WASp<3> PMID:17306790; WASp<3D3-035> PMID:17306790
